GOBP_NEGATIVE_REGULATION_OF_BICELLULAR_TIGHT_JUNCTION_ASSEMBLY
Mus musculus, MSigDB 2026.2.Mm, GO biological process

negative regulation of bicellular tight junction assembly

Exact source: GO:1903347

Members (5):
Ikbkb, Rock1, Rock2, Rps6, Tnf
